microRNA set: AC006547.13
Species: Homo sapiens
Database: miEAA, NPInter mature

microRNAs (31):
hsa-miR-1197, hsa-miR-1251-5p, hsa-miR-127-5p, hsa-miR-129-5p, hsa-miR-218-1-3p, hsa-miR-25-3p, hsa-miR-28-3p, hsa-miR-3064-3p, hsa-miR-3184-3p, hsa-miR-335-3p, hsa-miR-346, hsa-miR-362-5p, hsa-miR-363-5p, hsa-miR-367-3p, hsa-miR-378a-5p, hsa-miR-378c, hsa-miR-378d, hsa-miR-378e, hsa-miR-378h, hsa-miR-423-5p, hsa-miR-455-3p, hsa-miR-485-3p, hsa-miR-487b-3p, hsa-miR-500b-5p, hsa-miR-532-3p,
hsa-miR-665, hsa-miR-668-3p, hsa-miR-6884-5p, hsa-miR-874-3p, hsa-miR-92a-1-5p, hsa-miR-92b-3p
